Organism: Macaca mulatta
Source: Gene Ontology annotations
Aspect: biological process
Evidence codes: IBA biological aspect of ancestor; IEA electronic annotation

Genes annotated directly (3):
- SLC2A8 (solute carrier family 2 member 8): involved in, IBA
- SLC2A10 (solute carrier family 2 member 10): involved in, IBA
- SLC2A12 (solute carrier family 2 member 12): involved in, IBA

Genes annotated directly: involved in, IEA (11):
- SLC2A7 (solute carrier family 2 member 7)
- SLC2A11 (solute carrier family 2 member 11)
- SLC5A1 (solute carrier family 5 member 1)
- SLC45A1 (solute carrier family 45 member 1)
- SLC2A1 (solute carrier family 2 member 1)
- SLC2A2 (solute carrier family 2 member 2)
- LOC715795 (solute carrier family 2, facilitated glucose transporter member 3)
- SLC2A9 (solute carrier family 2 member 9)
- SLC5A2 (solute carrier family 5 member 2)
- SLC2A4 (solute carrier family 2 member 4)
- SLC2A3 (solute carrier family 2 (facilitated glucose transporter), member 3)

Further genes annotated to more specific terms (7):
- SLC27A1 (solute carrier family 27 member 1)
- ZDHHC7 (zinc finger DHHC-type palmitoyltransferase 7)
- SLC2A5 (solute carrier family 2 member 5)
- HNF1A (HNF1 homeobox A)
- SLC5A4 (solute carrier family 5 member 4)
- DHRS7C (dehydrogenase/reductase 7C)
- SLC27A4 (solute carrier family 27 member 4)

GO term: D-glucose transmembrane transport
The process in which D-glucose is transported across a membrane.
Identifier: GO:1904659
Synonyms: glucose transmembrane transport
Parent terms: is a hexose transmembrane transport
Child terms with annotated genes: renal D-glucose absorption (4); D-glucose import across plasma membrane (17)
